personality
Homo sapiens, Harmonizome dataset GeneRIF Biological Term Annotations

Behavior-response patterns that characterize the individual. (Experimental Factor Ontology, EFO_0003947)

Set type: biological term
Association: gene-biological term associations from literature-supported statements describing functions of genes
Measurement: association by literature curation

Genes (100):
MAPT, OXTR, ACE, GCH1, CLOCK, RHD, NPSR1, NPPB, DRD3, CRHR2, DRD2, AR, TTC12, TPH1, OPRM1, SLC6A3, EFEMP1, FKBP5, MAOB, HTR2A, GSK3B, SLC1A2, TACR1, SPOCK3, ANKK1,
OPRK1, TFAP2B, NPBWR1, AVP, KCNIP4, ADH1A, PPP2R2C, SYNJ2, HTR1A, DRD4, AVPR1A, SNTB1, CYP2A6, NRXN3, CRHR1, DBH, SLC18A1, ADRB1, LTA, HTR3A, OPRD1, CD38, COL25A1, NR3C1, HTR2C,
GRIN2B, IL6, COMT, NTSR1, CYP17A1, TH, CHRNA5, DAO, MMP9, GABRA6, TMEM132D, ZNF804A, APOE, DDC, MAOA, MTHFR, ADH7, GPX1, CSNK1E, PDE4D, CYP2C19, CYP19A1, AGER, CHRNA4, GRIK3,
CYP2E1, TNFRSF1B, CRP, SLC6A2, ADORA2A, TPH2, ADH4, CHI3L1, ALDH2, NOS1, HTR2B, NR4A2, SLC6A4, MCPH1, ESR1, CACNA1C, ABCB1, HTR1B, CYP2D6, BDNF, ASPNAT, TNFRSF1A, ADRA2A, CHRM2, DTNBP1
